# chemical compound accumulation: abnormal (phospholipid)

Organism: Saccharomyces cerevisiae S288C
Source: Saccharomyces Genome Database phenotype annotations

Genes whose perturbation gives this phenotype (3):
- OPI3 (bifunctional phosphatidyl-N-methylethanolamine N-methyltransferase/phosphatidyl-N-dimethylethanolamine N-methyltransferase): null, classical genetics, growth for two generations in synthetic medium lacking choli, increased levels of phosphatidyl-N-monomethanolamine; decreased levels of phosphatidyl-N,N-dimethyle PMID:2684666
- PAH1 (phosphatidate phosphatase PAH1): conditional, classical genetics PMID:17971454
- CHO2 (phosphatidylethanolamine N-methyltransferase): null, classical genetics, growth for two generations in synthetic medium lacking choli, decreased levels of phosphatidyl-N-monomethanolamine, phosphatidyl-N,N-dimethylethanolamine, and pho PMID:2684666; null, classical genetics, synthetic medium lacking phospholipid precursors, altered membrane composition; 4-fold reduced phosphatidylcholine; 3-fold elevated phosphatidylethano PMID:3066687; unspecified, classical genetics, synthetic medium lacking phospholipid precursors, altered membrane composition; 4-fold reduced phosphatidylcholine; 3-fold elevated phosphatidylethano PMID:3066687

Parent terms: is a chemical compound accumulation: abnormal
